microRNA set: positive regulation of peptidyl-threonine phosphorylation (GO:0010800)
Species: Mus musculus
Database: miEAA, GO Annotations indirect mature

microRNAs (78):
- mmu-let-7b-5p
- mmu-miR-106a-5p
- mmu-miR-1192
- mmu-miR-1195
- mmu-miR-1199-5p
- mmu-miR-129-5p
- mmu-miR-130b-3p
- mmu-miR-135a-5p
- mmu-miR-136-5p
- mmu-miR-139-5p
- mmu-miR-144-3p
- mmu-miR-146a-5p
- mmu-miR-148a-3p
- mmu-miR-150-5p
- mmu-miR-155-5p
- mmu-miR-15a-5p
- mmu-miR-16-5p
- mmu-miR-17-5p
- mmu-miR-181a-5p
- mmu-miR-181b-5p
- mmu-miR-190a-5p
- mmu-miR-200b-3p
- mmu-miR-205-5p
- mmu-miR-20a-5p
- mmu-miR-26a-5p
- mmu-miR-297a-5p
- mmu-miR-297b-3p
- mmu-miR-29b-2-5p
- mmu-miR-3069-5p
- mmu-miR-3082-5p
- mmu-miR-3089-5p
- mmu-miR-329-3p
- mmu-miR-340-5p
- mmu-miR-344-3p
- mmu-miR-3473c
- mmu-miR-34a-5p
- mmu-miR-34b-5p
- mmu-miR-34c-5p
- mmu-miR-362-3p
- mmu-miR-362-5p
- mmu-miR-363-5p
- mmu-miR-378a-3p
- mmu-miR-425-5p
- mmu-miR-449a-5p
- mmu-miR-449b
- mmu-miR-449c-5p
- mmu-miR-450b-5p
- mmu-miR-451a
- mmu-miR-452-3p
- mmu-miR-466a-3p
- mmu-miR-466d-3p
- mmu-miR-466e-3p
- mmu-miR-466f-3p
- mmu-miR-466m-3p
- mmu-miR-466n-3p
- mmu-miR-466o-3p
- mmu-miR-466q
- mmu-miR-467f
- mmu-miR-467g
- mmu-miR-495-3p
- mmu-miR-5135
- mmu-miR-539-5p
- mmu-miR-541-5p
- mmu-miR-665-3p
- mmu-miR-669c-3p
- mmu-miR-669f-3p
- mmu-miR-669m-3p
- mmu-miR-682
- mmu-miR-706
- mmu-miR-709
- mmu-miR-743a-3p
- mmu-miR-743b-3p
- mmu-miR-759
- mmu-miR-804
- mmu-miR-876-5p
- mmu-miR-883a-3p
- mmu-miR-883b-3p
- mmu-miR-9-5p
